Congenital pseudoarthrosis of the clavicle
Homo sapiens, Human Phenotype Ontology gene annotations

The two portions of the clavicle (corresponding to the two primary ossification centers of the clavicle) are connected by a fibrous bridge that is contiguous with the periosteum, and a synovial membrane develops, resulting in a clavicle with a bipartite appearance radiographically. Congenital pseudarthrosis of the clavicle generally presents as a painless mass or swelling over the clavicle.

Identifier: HP:0006585
Synonyms: Clavicle pseudoarthrosis; Pseudoarthrosis of clavicle
Parent terms: is a Pseudoarthrosis; is a Aplasia/Hypoplasia of the clavicles

Genes with this phenotype in their diseases (6):
- CBFB (core-binding factor subunit beta): cleidocranial dysplasia 2 (OMIM:620099, 5/7)
- EFNB1 (ephrin B1): Craniofrontonasal dysplasia (ORPHA:1520, frequent); craniofrontonasal syndrome (OMIM:304110)
- SLC6A1 (solute carrier family 6 member 1): Proximal 3p25.3 microdeletion syndrome (ORPHA:435638, occasional)
- SLC6A11 (solute carrier family 6 member 11): Proximal 3p25.3 microdeletion syndrome (ORPHA:435638, occasional)
- WNT7A (Wnt family member 7A): phocomelia, Schinzel type (OMIM:276820)
- ZMPSTE24 (zinc metallopeptidase STE24): restrictive dermopathy 1 (OMIM:275210)
